GATA3 (part 2 of 4)
Homo sapiens, Harmonizome dataset ENCODE Transcription Factor Targets

GATA binding protein 3. This gene encodes a protein which belongs to the GATA family of transcription factors. The protein contains two GATA-type zinc fingers and is an important regulator of T-cell development and plays an important role in endothelial cell biology. Defects in this gene are the cause of hypoparathyroidism with sensorineural deafness and renal dysplasia. [provided by RefSeq, Nov 2009] (NCBI Entrez Gene Database, 2625)

Link: http://www.ncbi.nlm.nih.gov/gene/2625
Set type: transcription factor
Association: target gene-transcription factor associations by binding of transcription factor near transcription start site of gene
Measurement: transcription factor DNA-binding by ChIP-seq

Genes, continued:
DUSP5, SEC31A, NFKB1, SULT1E1, RNF170, VIT, SNAPC4, PAK2, APOO, DLX1, STEEP1, MIR3143, DDX59, LOC100131564, DVL3, ARRDC2, TNS3, DNAJB11, BOLA1, TXNDC17, VPS72, E2F6, ECH1, BTG3, APAF1,
CACTIN, TCERG1L, KIFC3, CRPPA, SAMHD1, TMEM267, F7, MARVELD2, PRCC, H2BC12, ACTB, SNORD114-11, UBE2R2, MIR3178, RTL10, CHTF8, ANKRD33B, ZNF362, CWF19L1, EIF4E2, RPL7A, PNPLA8, JAG1, FILIP1L, EYA4,
H3C11, BTG2, PRLR, SNF8, SHQ1, ECEL1P2, RALGPS2, PSIP1, GRN, REL, RAD51AP2, ZNF670-ZNF695, SNORA63, HAS2, CKAP2L, STOM, CAND1, ZSCAN16, SNHG11, FEM1C, ASRGL1, RASSF8, SNORD114-27, PAK6, CEBPZ,
CHORDC1, ZNF616, CHCHD2, MIR1908, MEPCE, FTH1, CHP1, KCNAB2, IER2, PDE1B, THOC6, NCKIPSD, SELENOK, NPNT, FHIP2A, HBD, KPNB1, GRB7, PLCB1, USP54, JTB, MLEC, RNF111, MYORG, RPS12,
DOHH, GAB1, LRIF1, YWHAE, EIF5, TCAF1, NDST2, MIR30B, MIR125B2, TDRKH, CCNQ, LOC100506469, CSMD3, AMZ2P1, PSMD9, TMED8, DPH3, SUMO3, CEP135, MIR3668, MAP10, LOC257396, CEP44, POLDIP2, DKFZP434A062,
SNORD114-30, PPP1CB, CAMKMT, TRIM14, ZNF207, UQCRB, CCDC59, TRAPPC2B, GPR37, HRAS, CHAC2, METTL21C, KRT32, GTF2E1, GABRR3, ZNF543, SH3GLB2, DAPK2, DCPS, HIGD1A, LOC100506746, FGFRL1, LOC100289511, SRP54, FSIP1,
UFC1, VIPR1, ST6GAL1, SEC16A, NXPE2, SLC35A4, STAC, DSTN, H1-4, DVL2, ALDOA, PAFAH1B3, NFYC, MET, TANGO6, SLC75A1, GSTO2, NUMA1, RANGAP1, PARM1, DCP1B, KLRK1, ZNF74, AQP5, HSD17B14,
MCTS1, MROH2B, C5orf63, UBA3, STAB2, ATP6V1A, BTG1, CPA4, ZNF547, TTC9, KCNMA1, ARL6IP6, NPY1R, RNF149, TBX19, PCSK7, ESYT2, DBT, ATG10, TNFAIP1, MSTN, MIR99AHG, AHR, SLC38A9, MB21D2,
MIR1539, LSR, PIGS, HLCS, KLHL42, LIMCH1, DMXL1, BASP1-AS1, SLC5A11, ACTR2, EIF4B, THAP12, IDH1, UBE3D, KCNRG, LOC100507053, ZBED2, F2RL1, RGS1, FLJ33534, TM7SF3, SAAL1, DKFZP434J0226, MPLKIP, RPP25,
TRIM9, DAGLA, MIR203B, TAOK1, GID8, BRAF, TUBE1, MTARC2, PAIP2, MTHFD2, IGFBP4, DGAT1, MIPOL1, LTN1, DHX32, FAR2, KDM5A, DNM1L, RHOB, KCNH8, RABGAP1L, BMP4, AKR1C4, ACKR3, GGCX,
GJA3, ZNF281, KDM8, ATP5MF, MIR3614, ZNF606, RAB13, ZEB1, IL11, GRPR, NOS1, MLLT1, NMBR, NPC2, SEPTIN8, ZFP90, CDKN1B, COX19, ISG20, RNF216, SLC12A5, PTRH2, ADAM15, ALG10B, NVL,
MIR3936HG, RPGR, ADRA1A, MRPL36, ZNF594, OXR1, RIC8A, PSEN2, CX3CR1, SLC26A9, MTMR10, TVP23C, MIR4522, CDH7, RPS6KB2, SRP72, CSF1R, TSPAN31, SLC2A4RG, AQP11, C20orf96, GPN3, FAM110C, LSM7, RIPOR3,
KCNJ16, NR1D2, NELFB, KRT13, MFAP4, FARS2, ADGRV1, ADAT1, HNRNPH3, PGK1, MCIDAS, ZNF138, PHLPP2, PEX13, PARP2, ADO, TPD52L2, CD109, EXOC8, SYT4, USP45, ARID3B, EFS, PRKAB2, ALG1,
MIR19B1, PAPSS1, EIF4G2, HAS1, HES1, LRIG2, BCOR, RPL23A, INTS9, RUFY1, DSCR4, CLK2, TCP11L1, SRSF5, AGBL5, SGO1, PDCD6IP, BATF3, EDARADD, SYTL5, KATNBL1, C5orf46, MIR632, DGUOK, CAPN15,
MIR4792, SNHG20, LIN54, FBXO34, MCM3AP, ADNP, SNORD45B, HMGB4, SMOX, PPP1R37, BTF3, IFT122, SH2B1, ASAP1, SPAG9, DCAF8, LOC100505658, PASK, SDR16C5, HOOK1, PRPF19, NEMF, CCDC77, TRIM56, PLEKHA7,
C1QB, H2AC11, CSGALNACT1, ANKRD11, DOCK5, PBX1, C20orf144, TSPAN13, TSPEAR, MNAT1, NEU3, ANKRD40, C8orf58, CEP290, KRTAP2-2, FADS1, RAD21-AS1, C3orf62, TTK, SCARNA8, IGFL4, TAGLN2, TTC8, KDM2A, DKK4,
CNTN4, TSEN34, TNFRSF21, HFE, PMAIP1, LOC100506083, LTA4H, UBE2D2, RPL38, NOA1, AP2M1, CHEK2, ASB13, MAP3K1, CIAO1, WARS1, COMMD2, MXRA5, LMBR1L, RPL29, WDPCP, GOLIM4, MIR663A, FBXL18, ISL1,
GLYATL1, COL1A1, DSP, TBC1D21, DMRT2, PHF13, PGAM1, NDUFB5, CCDC9, PIAS1, ADGRA3, ZFAND5, ULK1, ELOF1, UBE2D3, GALNT10, GNE, PM20D1, MIR4716, LOC100129931, PCBP2, DYNC2I2, CAPRIN2, MYRF-AS1, SGPP1,
EXOSC6, LVRN, KDM1A, MIR3123, G3BP2, MAP4K5, ELK4, CARINH, ZNF544, IKZF5, RADIL, OR6C4, TAC3, HSBP1, SLC13A1, SOWAHC, RIPPLY2, TXNIP, DNAJC24, METTL14, SYCP2, SYT12, MIR199A2, ACOX2, ZBED6,
AFG2B, LOC100131347, ATP5MC2, CPNE1, FLJ37201, SLC25A4, ENOSF1, FLVCR1, COPB2, SMPD1, LINC00575, PLEKHG3, POLD4, MDC1, PPP6R3, PUM3, SMAD4, PA2G4P4, ELL2, EPM2AIP1, QPCTL, GUSBP11, PIGU, PRR19, CDHR1,
ORC6, FCRLB, ZNF408, C11orf52, LGALS3, ATP9A, RPS4X, HOXC13, SETD7, ANXA2, CDK5RAP3, UQCC5, USP10, COPZ1, MAP3K7, ARL4A, ZFP64, LOC284632, LOC100506207, NAF1, FBXW2, UNC80, DERL2, CEP70, ANKRD34C,
SGSM3, ERMARD, PPIL4, PGAP1, PPIL1, CNKSR1, RAD51C, ZNF575, SUFU, MUC1, UFD1, RHBDD3, LDHAL6A, TRAPPC13, HEMK2, NDUFV3, RAMP1, XXYLT1, CLN3, SNURF, KLHL4, LINC00174, C11ORF48, PIKFYVE, CHRNA9,
NUP107, SNRPD2P2, MAP3K6, SS18, ADPGK, LOC153684, LCP1, PARP12, SCARB2, NECTIN1, SNORD115-48, USP21, CHST15, BMS1, TCEANC, PROX1, CYP1A1, ORMDL1, ZNF445, RMI1, PLA2G15, POLQ, CTBP2, HSPA1L, ZNF860,
ZFP36, TERF2, TBC1D4, OSBPL11, SIN3B, SPART-AS1, CCDC159, TASOR2, MIR21, ANKHD1-EIF4EBP3, AEBP2, ZDHHC20, GSDMC, RHOD, RSBN1L, DDX42, HNRNPUL2, LMO7, HNRNPA1L2, COA1, NEDD4L, ADK, TMEM223, FLOT2, SNORD60,
NAALAD2, LRRCC1, RASAL1, EPS8L3, FEV, MRPL44, MIR1288, ACSS2, PIP5K1C, CTR9, LINC00525, NUDT5, FNDC3A, ADRB1, RETREG2, MIR181B1, NAA15, IFIT2, NDUFA12, ANLN, OXNAD1, ZNG1C, CIRBP-AS1, SH3RF1, USP42,
POU2F3, LOC100129216, EGFR, ANKRD1, UPP1, FAM114A2, CHERP, RP1L1, GLI1, NCKAP5L, DIS3, RND2, RAB38, ZDHHC16, NDC80, RAB27B, LRRC37A5P, S100A16, TRAPPC3L, MFSD11, FABP5P3, SPINK4, SLC35F3, WDFY1, PPP2R1A,
ZNF653, SEC22B, ERAP2, PCBD2, EAF2, KDM3A, LRRC61, STMP1, PDK3, MEIS2, SLC7A14, CSDE1, OR2AT4, TMT1A, CHAF1A, LARGE2, DDX54, EGLN3, SNORA64, WDR12, RPAP2, TRIM5, CCDC47, IFTAP, LINC02716,
TMC7, RNASEH1, NEK10, TOMM20L, IL38, SEC61B, LINC01588, MTMR2, COQ8B, SRI, WDR26, USP37, ZNF160, ZNF143, ZNF79, CASP14, EPB41L2, GTF2E2, METTL23, CWF19L2, DMBT1, ATRNL1, CSF3R, CA5B, EXD2,
MAP3K4, SECISBP2L, PIGN, TFPT, NRXN3, MELTF-AS1, DDB1, TADA2A, BLM, C16orf95, IDE, APPBP2, ADAM23, CEBPD, UVSSA, PCBP1, CARNMT1, FBN1, TEX55, EPHA3, EML3, ZFYVE1, SUPT7L, LIPG, NT5C3A,
GALNT15, DDHD2, RAE1, OTUD6B, TAF8, CMPK1, TAS2R41, FKBP1A, CST6, MISP, CHRNB4, PEA15, SEPHS1, CCDC24, HAND2-AS1, MAP2K6, RGS4, MRPL46, KLHL6, FZD4, MPP7, MON2, ZNF395, EMP1, GON4L,
EDN2, KDM4D, NTNG2, CCL2, ESYT3, ARRDC1-AS1, BCAR1, LINC02915, FAM227B, ADGRF1, DCAF11, HPF1, TRIM28, ZNF551, PRMT3, DYNLRB2, DHX35, PGCKA1, MED14, PFKM, SNORD38B, EML4, SNORD113-1, THAP7, NDUFC2-KCTD14,
TRMT6, PLTP, SYT8, BARX2, FDXACB1, SHLD1, RNF213, RPAP1, MIR567, ELP6, DBF4B, SAMSN1, EFR3A, USP38, DENND10P1, TXNRD1, CDK18, USE1, CFAP206, OAT, MIR3656, GPRC5A, MASTL, UNC5B, CTSC,
HPS1, ARHGEF26, MIR365A, SPDEF, VPS4A, NXF1, ZSCAN22, TTLL7, NCOA7, TRIL, PDGFRA, ATOSA, HOMER1, KIF11, CYP1A2, SNRPD2, RPL39L, SYP, KMO, HTR5A, ZNF254, MRPL34, CPEB1, EMP2, PMEPA1,
ZNF850, ATE1, AMPD2, SNORD77, NADSYN1, ST8SIA6, HACD2, CYB5D2, SNORD87, PKP1, DAPK3, CYP4F8, MREG, GANC, CCDC18, ROM1, DNA2, CACNA1S, AFAP1, GPBP1, RAD50, GMPPA, GSTM2P1, CD8A, CEP83,
NDUFA9, ASB9, UBE2G2, DRG2, BAG3, TYW5, KIF14, TTLL1, METTL17, MIR376A1, TMEM222, HAL, SRGAP1, PALB2, AIF1L, PDCD2, SHLD2, PTGFR, GPN1, TADA3, LPIN3, LOC339593, GCNT2, TTC21B, TSPAN7,
ZSWIM4, ASXL1, SSBP3, LRRC31, SCPEP1, GNPDA2, KLK6, YAE1, DDIT3, GPAT4, LY6E, HTR7P1, TMX4, CDC45, SIM1, PRXL2C, ACER1, BTNL8, HSPE1-MOB4, SSBP1, KLRD1, LINC01816, SNAI2, IFT52, SNORA57,
PIK3R1, OSGIN2, GNRH1, LOC143666, DNAAF8, HARS1, PCNX4, C19orf33, SUV39H1, CEACAM18, CCDC112, NIPSNAP3A, AMBRA1, MIR4503, CNBP, RPL18, HJURP, FBXW9, IFT27, REXO2, LNP1, DIPK2A, PDRG1, HHIP, IGF1R,
SNRNP70, PAWR, ZNF689, LOC154872, NCAPD3, TLR2, GUCY2F, GTF3A, FAM151B, MIR205, NUP205, ETAA1, PLEKHA2, GRIA2, ATG9B, GRAMD2B, EPB41L1, IFT140, MPHOSPH6, COMMD6, ATF6, E2F3, OSCP1, MIR1293, FMO9P,
ST7-AS1, ZBTB26, ORMDL3, MAPK8IP3, OTULIN, RAD51L3-RFFL, GFOD1, CAAP1, CELSR3, RGS22, RPL32P3, MIR3658, BAHCC1, ZNF92, PPP2R3C, KCNMB1, TMX2-CTNND1, H2BC21, ZNF253, PPDPF, CINP, ANKUB1, WDR76, SYS1, PANX1,
TFF3, GPR157, SPCS1, MAN2A2, SAMD11, UTP18, CLIP4, VCF1, MAP9, LZTFL1, PSMG3, FASTK, RAPGEF5, TESK1, PIK3CA, PRC1, CRNDE, CAMLG, FANCI, UBE2S, ANAPC13, VPS37D, P2RY10, ZNF75A, REREP3,
ABCC2, ARHGAP21, CCDC9B, LOC284344, MTERF3, MAF1, KICS2, SPRR3, RIOK1, PDLIM1, PXT1, SCARNA17, SNORD100, MIR3616, RPL13AP5, SCGB1D2, SH2B3, APOB, D2HGDH, DCLRE1C, PI4KA, RACK1, EEF2, FAHD1, SERPINI1,
OGFOD3, PAN3-AS1, TEAD3, DYNLRB1, OR13C4, PLSCR4, MAOB, WASF2, ENO1, MIR221, MIR550B1, PARD6A, C1GALT1, RPL6, DEFB136, LINC00324, PLA2G7, TFB1M, MIR4269, NDUFA2, SNORD38A, ALKBH3, KTN1-AS1, NFIL3, CTHRC1,
PEX5L, PPP4R3B, RECQL5, NRG2, MIR4300, RBPMS, F13B, TYMS, LINC00479, TVP23C-CDRT4, NSD3, MACIR, SYNJ2BP-COX16, HOOK2, C21orf91-OT1, UBE2W, CCDC70, RPS27L, ACP1, SERPINB1, C3orf49, LOC100289473, ST20-MTHFS, HHLA2, ECM1,
S100PBP, CIRBP, MTRF1L, SMUG1, RRP1, LOC389247, RAB5A, NPLOC4, KMT2E, DOCK11, USP53, CBLB, FZD1, OCA2, RHPN2, PCDH18, TDP1, TTI2, AK8, HSCB, GOSR1, CRYGC, KHNYN, HDAC6, ZNF280D,
NUP93, CTDSPL2, DEF8, H1-10, CEBPG, ADAM10, TPRA1, CHM, PTPN21, MYCT1, MGP, VAMP2, TMEM126B, MBOAT7, RAB19, OXSR1, CTDSPL, DENND2C, ZDHHC18, MIR92B, CLOCK, AVPR1A, UACA, MAP3K12, ACOT9,
CACNA2D1, KRT15, LRRC59, SYNC, CBS, CCDC169-SOHLH2, BNIP3L, RNGTT, GLOD4, TMEM156, STYX, STAT1, ZNF497, SNORD114-10, BOD1, SPAM1, TMEM87A, RAB9A, ANGPTL4, SRP68, ZBED5, LOC642361, FBXO43, GFRA3, SNORD111B,
PPP2CA, PXMP2, ZFAND3, ANGEL1, NACC1, SMG8, ADCY3, NMD3, GNB2, PCED1B, SLC9C2, S100A1, GGNBP2, MAPRE2, LINC00159, VIPR2, VWDE, MAEL, SMG5, MIR4724, KCNJ5-AS1, NIBAN2, FANK1, MCFD2, RGS20,
MIR4648, SIDT2, VWA5A, SLC61A1, RBM22, MIR759, PI4K2B, CCNG2, GPALPP1, TBC1D25, KIF2A, RGPD8, THEM6, CYP4F11, HAGH, LRRC8A, SH3BGRL2, UTP25, XTBD1, C2orf76, HCN2, MUTYH, MAN1B1, KIF1B, NSL1,
DGKB, MCM3, PPA1, TMEM106C, FKBP10, FPGT, NME1-NME2, ATXN2, PEMT, TBX3, AAMDC, TFAP2A, SNORD138, APOBEC4, ZNF697, COG2, MIR3654, CEP57, STIM2, UBE4A, FAM3C, MCTS2, NTM, TIMP2, KIF12,
TP53BP1, EEF2KMT, CUX1, RPS5, RHBDD1, GLYATL3, SCARB1, RAB8B, NACA4P, RIOX2, ACOT1, TCEA1, LOC286059, LTO1, GNG10, MORC2, LINC00114, CDKN2A-AS1, RPH3AL, CRLS1, RSPH3, PACSIN3, MIR31HG, SPRY4, SPIN1,
SLC25A25, PSMA3, GAS1, SUPV3L1, YKT6, EPB41L4A-AS1, CAV1, XKR7, ZNF217, RPN2, IFT80, SYCN, LOC728084, MARCHF8, DEK, TMX2, CAST, TMEM187, ACOT11, SRPK1, JMJD8, LIX1L, SNHG6, GRB14, MARCHF5,
TMEM31, THAP9, CERS4, H1-2, CCDC51, GALK1, ZNF264, LATS1, MIR300, CHML, PIGQ, MIR153-2, MAP2K2, VAMP4, C2orf69, ZDHHC5, MIR136, BCL2L11, CNOT8, ADAM9, TTC7A, WEE1, PHF19, FXR1, IFT20,
TRNAU1AP, MIR3188, CDC20, MED23, SSH2, DNPEP, TBC1D13, FSCN1, LINC00652, ADAMTS9, ZFP36L1, PRSS12, NNMT, LNPEP, TAF1D, TST, SPATA12, MC4R, MIR4734, SPRY3, MIR302A, RAMP2, RPL36A-HNRNPH2, OS9, ITGB2,
EVPL, APOL5, SCARNA4, FASN, SFMBT1, CCT6A2P, MGST2, C9orf40, UPF3A, CRYBG1, ATP6V1F, ABHD2, LRRC41, ZNF200, HIGD2A, ODR4, EXT1, AGR2, FANCC, ZNF444, JUN, PDCD7, CHST14, LOC100129361, RAI14,
HRCT1, MORN2, TWF2, RBM26, SEC61A1, NIPAL1, CD164, IPMK, CD55, TET2, PTRHD1, ITPR2, PACS1, TLCD5, TTLL12, OSBPL9, NPC1, MIR4322, EIF2AK1, POGZ, ITK, GPAT3, SNHG5, HSP90AB1, CRYBG2,
RHOV, OMD, MIR1248, SNORD114-29, TBCD, ZNF280C, NUCB2, MCL1, MRTFA, ZNF414, HIF1A, ORAI1, CCNI, CCDC82, SMAD1, CCDC69, PRELID2, IL2RB, BACC1, TYW3, EPAS1, PDHA1, CDKN2D, RMDN2, MIR762,
FTSJ3, JUP, MIR4258, H2AX, C1orf115, POM121L2, MIR661, ITPR1, ZMAT2, CIMAP1B, AUNIP, COXFA4, MMD, MELTF, CAD, GNB1, SNORD99, NOL9, PNMA2, PCNA-AS1, DSCR8, CYYR1, ABCF2, RAB29, CALM2,
GMDS, RNF24, SSC5D, IWS1, SRGAP3, TLE6, NUP37, VPS33A, PMPCA, MIR577, SNORD139, MIR4435-1, TTC33, TDRD9, ARHGAP1, CPSF6, TMEM260, RIPK2, ATAD2, TFAP2B, ACTR3, B4GALT3, RWDD1, PARVA, NDUFB1,
PLEKHG4, SETD1A, ZBTB37, SCAMP4, LOC100505549, ABHD17B, IAH1, SNORD114-2, LRTM3, LINGO4, KBTBD3, ATP5IF1, IKBIP, EFNA4, MRNIP, TRPV6, NPY6RP, TMEM183BP, LOC100506023, FAM20C, HSP90B1, ZNF610, ALDH3A2, TCIM, PYGO2,
NOB1, EFNA1, DYDC1, DLX4, MAP7, ASB14, C9orf72, PDCD1LG2, RPL22, AGO2, DSC2, SIRT2, CHCHD5, OSR2, TUBB2A, CBL, ZNF141, STK38L, POLE3, SON, PTK2, MPV17, SNORA81, GLS, MARCHF7,
FAM151A, G6PC3, CNTNAP2, SLC2A12, ITGB5, PPAT, ZZEF1, CNPPD1, SYDE2, MID1, CFAP298, GPR85, MIR4762, GARS1, MIR149, LRP8, C6orf120, PROSER1, TRIP10, GCC2, CPT2, TXK, NFKB2, TMEM243, DCN,
ASPA, NHLRC4, MECOM, MBD2, RPL30, C2orf81, MIR4720, FAM86DP, ATP6V0D1, MCCC2, PARD3, RTEL1, MIR620, EMD, CFAP74, GIN1, JADE2, CRH, TASP1, DNAJA1, ACAT1, LOC286238, EFCAB7, FBXW8, KLHL3,
TRNP1, EGLN2, ZNF704, MRPL53, PLEKHA8, MIR4423, CD2BP2, IGFN1, ZWINT, TENT4A, LRP11, MRTFB, ICE2, CENATAC, WDR45B, PLAG1, PADI3, AGK, CFAP77, TTPAL, FBXL20, ASPM, TUBGCP5, RYBP, LINC00482,
UQCRQ, KRIT1, ANKRD22, ATF2, RCOR3, H2AC14, GABARAPL1, CCSER1, ALKBH2, DNMBP, KLF6, NUP58, ABCA5, DICER1-AS1, STRA6, C6orf132, PPP2R5E, COMMD3-BMI1, TUBA1B, LOC100287036, HINT1, TMEM70, KLHDC7A, EIF4H, PHC2,
ZNF778, STX1A, IFI27L2, CCDC85B, HERC5, RPSA2, MANEAL, PSMB2, SLC22A15, CDC5L, DNAI3, TBL3, PHKA2, QTRT1, CRAMP1, SMC3, SKA2, LOC729911, ZNF398, ADRB2, CPA5, DAW1, PLCD3, TMBIM4, SLC12A2,
MMADHC, SNORD58B, MIR4756, FLCN, GFAP, LZTS2, UBE2J1, ACAD11, CREBBP, APLNR, ELOVL7, DPPA2, UBTD2, CLLU1, ECHDC1, INPP5K, ATIC, ZNF830, HIF1A-AS2, C12orf75, TPM2, SPATA24, HAT1, NAA30, RAB33B,
LIPE, CASK, FIGNL1, SCHIP1, BNIPL, STOML2, B4GALT1, GART, ADAR, COG5, SALL4, SNORD1B, ADAMTS12, TCAP, OFD1, MRPS24, TTC13, GALNT14, GPATCH3, SUN3, MFAP3, STRN3, ART4, RCC1L, LGALS1,
XDH, HEXA-AS1, MYBPH, ARID5A, TIFA, RGS9, UBE2D1, IVL, ZNF346, ARIH1, C3orf80, DRAXIN, SLC22A17, GCA, TFIP11, TOR1AIP2, GSE1, HNRNPUL2-BSCL2, YEATS2, ZNF526, PLAC8, CDK5RAP2, SIGMAR1, DDX18, CTDSP2,
ADIRF, HMG20B, PANK3, MPPE1, DOK1, GLIS3, BCL2A1, COL4A6, TMEM229B, SMIM5, MIR376B, C1orf74, ZSCAN30, LAPTM4B, SLC25A37, HMGN4, PCDHA3, AP2A1, USP47, TNPO2, FGF9, MIR367, CP, BRD3OS, MIR548W,
UNG, OAZ1, TRAM1, SNHG29, ZC3HC1, LOC643441, ARHGEF6, CNOT10, HTR3B, TRIM52, HNRNPUL1, ANKRD18B, MIR31, RPS2, NDP, NEBL, PDLIM5, SMCO4, FBXO10, RTKN2, MAGI3, CUTC, MRI1, EXOSC1, FLNB,
SMARCA5, ZNF559-ZNF177, NRF1, CTNNB1, SLC35E3, USP4, LONP2, LIN9, ZNF233, VASN, CNOT9, TMC5, NAPA, NUTF2, SMAD9, MESP1, MRPL9, BCL7C, ARMC8, PRMT1, CR2, SHPK, UGT1A6, ARHGEF1, RPSAP52,
POLR1C, MIR4645, CYP4A22, GATAD1, PTPRQ, AAGAB, TNS4, CLTC, BCL2L1, H2BC17, CLVS2, GPKOW, HOXD1, RPL34, KDM4C, DNM3, MIR2117, ARSD, MIRLET7I, ANKRD65, EPB41, ASB1, SLC35G1, SLC20A1, SLC24A3,
MED20, ITGAE, LOC100507501, HDHD3, ERI2, NT5DC3, NUP62CL, DPY19L2P1, SNX11, MIR3157, FAM225B, ZNF557, ELP3, MTF1, SMC5, ZMYND11, ATP5PD, HBE1, PIGW, POLR2L, EDC4, PIGC, PSMC3IP, THADA, SMCR8,
MINDY2, GPR142, TOM1L2, LRGUK, CASTOR1, SLC66A3, NOP14-AS1, PMF1, TMEM14A, UBL7, NMRK1, PPT1, RABL3, PSMD14, POLR3B, XK, DNAJB14, PLD1, DISC1, SLC37A1, RPUSD3, SEC24D, CXorf38, SLC37A2, SIX5,
SYCP2L, TYMSOS, ZNF100, UCP2, ACTR8, DHRS4, TOE1, SLC25A11, CNTNAP4, CAMKV, DOP1A, ATXN7, MYL12A, CCDC80, GMCL2, COX14, LIPM, MBLAC1, KDM5C, ZNF181, USP49, IRX4, MIR374A, DCLK3, MXD3,
SECTM1, ANKRD13A, RPL4, OSGIN1, CFAP107, PISD, SOX5, RPS15, CYSLTR2, REXO1, SERTAD2, ZFP37, LOC401324, SNORA6, SEC14L1, GNG12, LSM14A, SGTA, PC, EZH2, NOTUM, PGAP3, ZNF576, GMEB1, SOX21,
FPR3, FDPS, FREM2, TIPARP-AS1, CHCHD4, NME2, KCNH5, ENTPD3-AS1, ERBIN, KPNA3, C1QBP, ZPLD1, IGF2BP1, TMEM127, ATP5PF, ALYREF, SCARNA27, RNF138, GINS1, OGDHL, ASB5, EREG, PSAP, SIAH3, COL9A3,
SEMA4C, LRRTM2, LOC100190940, ZNF180, MIR2682, SCARNA18, ATG2A, NUS1, CAVIN1, ISG20L2, RECQL4, PKIG, DEPTOR, TCF12, LPGAT1, SYNE2, TMEM50B, ZNF837, KIF20A, GFM1, ST7L, MAN2A1, CSRNP2, P4HA1, PPP2R3B,
ANKAR, C1orf50, GLI3, EMC9, MAGOHB, LRRC1, H2BC9, NAGPA, HSPA8, ARL5B, SZRD1, AP2S1, GMFB, SFR1, WRAP73, LOC729970, CLSTN1, MLST8, LIN7A, JADE1, ACOT2, TBC1D14, LOC729609, TOB1, ATF5,
CYP51A1, SPTLC2, FNIP1, PABPN1, SMYD1, CIAO2A, POLR1G, LTBP1, BIRC5, PKNOX2, MORF4L1, LY6S-AS1, MIR193B, BMS1P4, FOXA2, TIMP1, CCNJ, MRPL23-AS1, NME1, GLT8D1, CEACAM19, DYRK1A, PKD1, RPE65, PRDM1,
LOC100133315, PSMD3, DNAJB5, YTHDC1, FAM13B, MIR554, LOC145783, CYB5D1, NR4A2, TAF2, INPP1, TFB2M, LOC100132146, RSL24D1, TMPRSS11E, ZFP91-CNTF, HILPDA, AMIGO2, ZC3H11A, UBALD1, NEK6, XYLB, RNF207, CHRAC1, ABCA17P,
CBLN4, STX16-NPEPL1, MIR4505, FTL, GTSF1L, TTC31, TMEM141, TGS1, SNRPF, XPOT, CCNP, MRPL39, BCDIN3D, DHCR7, RAB3IP, TBC1D16, CAPRIN1, PDE5A, B3GALNT2, LINC00467, RNF38, USP25, MYO18B, UPF2, BRWD1,
PTPRH, PDXDC1, EP300, CCDC144BP, SOX9, MIR484, SF3A1, ST3GAL5, NFIA, PIK3CB, ACSF2, CDK4, CARF, SNORA28, AMIGO3, BCL2L2-PABPN1, CACFD1, DBI, SNORD96B, SPECC1L, SLED1, AXDND1, SPRYD4, FANCA, TBC1D17,
CDK17, ABHD16B, MIR578, PAK1, YTHDC2, MIR4708, SBSPON, SPNS3, MIR3944, MFAP2, EBF2, PHACTR1, ANXA9, RNF169, HERC4, ZNF317, FEM1B, PHLDB2, VAMP5, APOE, CRIM1, ZNF530, LAMTOR5, LINC00028, CYB5R4,
CD68, COL6A4P1, AP3M1, ST8SIA3, MGST1, WDR73, EIF4G1, IL17RE, GPATCH8, SGF29, MAN1A1, RAB6A, PLA2G12B, PACS2, ATG12, CTPS2, SPPL2B, TMEM39A, LAMB4, WDR41, STAM2, SGK3, CLASP1, C1orf185, CCNH,
ZNF155, BPNT1, ZWILCH, PARD6B, CYP27B1, RARB, SNORA71D, PATE2, MIR3122, BIRC6, PYGL, TBK1, ACTL6A, SLBP, MIR3912, MBOAT1, SNTB2, CCN5, CLASRP, GIT2, TIGD2, APOLD1, SNORD50A, MIR658, PBX2,
TOMM70, ZCCHC2, LINC01555, SLC16A14, CCDC40, SNORD113-2, PPP2R1B, STS, POPDC3, NSFL1C, ABCD2, FAM204A, MAT1A, MIR301B, ZNF101, CERCAM, PUS1, PLPP1, SRSF8, TMPRSS2, FLACC1, ANAPC2, FGF3, ZCWPW2, MIR3141,
SYBU, TSN, HECA, FMO4, BRD7P3, PDCD6, SNRPD1, UGDH, U2AF1, DTD2, EEF1AKMT3, ARL16, LCNL1, KIF18A, LIAS, POLE4, ZNF569, CHD1L, CRYZL1, CYBC1, SNX17, RPS6KA2, ABCC4, CSNK1D, LRRC70,
ZEB1-AS1, C6orf89, PLEKHM3, USP39, PRKRA, ECPAS, AGPAT1, LYSMD2, MRPS10, MTCH2, TOR2A, ZFYVE9, CIDECP1, TMEM68, UBE3B, PDCD10, NR1H2, FAM234B, SMCHD1, MIR4736, FADD, PSMA4, TM4SF4, HSDL2, ADPRS,
TAS1R1, TAFA2, GTF2IRD1, ZMYM3, TXN, PKNOX1, ZNF561, ARHGAP29, ALDH3A1, XGY2, SNORD19B, FAM149A, ZNF527, LOC100126784, INO80, ZNF225, HBA1, FAM135A, SSX2IP, SLC26A2, RBM15, APPL2, RRS1, EID1, SPPL2A,
AP4E1, RRN3, GASK1B, FOXO1, TMEM198B, SHTN1, P3H1, PDZK1, IFFO1, ZC3H10, RBM39, SNORD42B, PRKACB, AK3, CADM1, WDR77, KCNK6, DDX51, CYS1, MIR935, ASPH, MTAP, DPH1, TRA2A, PHAF1,
TTLL4, SOCS2, PDGFB, EBP, CIB1, KBTBD4, TMEM219, CIT, MIR3190, IVNS1ABP, ATMIN, SNX25, C2CD3, PLEKHA3, RBM7, RABEP1, LPXN, ID2, RIMOC1, PUF60, TNFAIP3, ABHD11, EIF2B1, UCHL1, TENT2,
USP3, MIR550A1, MIR591, UBB, TBC1D12, RIIAD1, CPOX, LIX1, SLC33A1, RBM3, ARMH3, KCNJ8, GJD3, ARHGAP32, SORBS3, FER, ZNF485, TOM1, CCN3, FAM111A, TNIK, TBCE, MGAT4B, MFN1, PACSIN1,
FBXO33, SNX9, NOTCH2NLA, TNIP3, NPTN, C16orf86, PRP4K, DRC4, ICAM4, PIBF1, TOMM20, C15orf61, NRAD1, EIPR1, C1orf21, FGGY, ZCCHC3, ARMCX4, MIR7-3HG, EVI2A, KCNJ6, SELENOH, CAMKK1, TPI1P2, TRAPPC14,
ASB16-AS1, C10orf53, TAF12, ALDH18A1, KNOP1, ZP1, PPP5C, NRCAM, TENT5C, IFITM10, CKAP5, ZSCAN12, CBLL1, GAB2, ZBTB4, RAI1, RFC1, LPIN1, TM2D1, NCAM2, RAB6C, LOC100288911, TENM4, BCL2L12, BCL2L2,
SNUPN, LOC90246, TMEM258, RPRD2, CCDC6, UGP2, CARS2, CCDC120, ZNF326, SCN1B, PSME3, FAM50A, FKBP1A-SDCBP2, PLCB4, PURA, NDE1, ITGA7, NPHP1, FOXK1, MIR222, ABHD17C, CALB1, TMBIM1, DDX23, JAKMIP2,
SEC23A, RBM12B, DYDC2, IHH, P2RY2, ESPNP, GTF3C5, ARSK, GRAMD1A, PKD2, ZNF367, EDEM3, TMEM140, GCSAM, PLEKHO1, MAPK10, NUDT17, PLEKHO2, AP1G1, CLUH, RABGEF1, NCAPH, FAF2, MCTP2, LOC81691,
GPR39, TXNDC9, ZNF793, DENND11, APLN, MSI2, FBP1, RUSC1-AS1, MIR3170, SAP30L, CMTM6, BST2, LRRC37A3, JDP2, PARD6G, SKA1, CLUHP3, CADPS2, REST, GRTP1, FMNL3, LGI1, PRR11, ARL13B, PIGH,
SEMA3B, TTC17, SPAG8, ESAM, MAP3K13, MAGED2, S100P, CCDC90B, ST20-AS1, EFCAB13, FANCM, TNFAIP6, CDK14, LITAF, BZW2, FANCB, SDF4, B3GNT8, CTSS, RAPGEF3, TP53I11, MOGS, TSHZ3, KLHL31, VIPAS39,
SPR, MPHOSPH10, CDC50A, TP53INP1, MYO1B, STAG1, UPK1A, NRK, BEND6, CRBN, H2BC7, ANXA7, ATL3, PPP1R42, MIR600, GALT, CCPG1, EIF2S3, CCDC43, AQP1, BLNK, MOB3A, MRPL52, JUND, RASA1,
NUDT3, ROCK2, KIFBP, ANP32B, MIR4700, LINC00619, ABCA11P, ECI1, H4C1, MIR4466, XPC, LRBA, ANKMY2, MIR4727, ETS1, CXXC4, PPM1E, ACADS, MAD2L1, BCAP29, SNAI3, IFT56, SCG2, BFSP1, VMO1,
COASY, SNORA32, FAM47E, TP53TG1, ARHGAP5, KIF21A, TMEM208, RPL13, AHCY, CRISPLD1, LOC100132111, RPL23, MFSD1, MIA3, SMC2, DUSP3, HEXIM1, RAP2A, AGPAT4-IT1, DNAJC9, HAS3, DDX41, ARF3, LRFN4, TSR1,
RIN1, BRWD1-AS1, TCHP, CCDC157, SNORD126, SNORA58, GEMIN6, FBXL19-AS1, FBXO36, IRF2BP1, UPF3B, PHF10, CD14, IFT46, G2E3, ANAPC5, TUBB3, LYNX1, SCAP, FOXP1, FAT3, ERP29, NEFH, SYT11, CYSTM1,
CNST, MESP2, H3P6, EARS2, MIR1278, DDX49, CSRNP1, NAPB, OR7G3, RALB, H2AC7, GALM, HEBP2, SCG3, CENPQ, SYNJ2BP, CASZ1, LETM2, PHKG1, RBKS, NUP155, RNF114, PGC, RNF224, EIF3B,
JMJD1C, HEXD, SNAP29, NUDT9, SLC7A6, SYNM, RPTOR, UQCRC2, HBG1, ATP6V0E2, RRBP1, ATF4, SNORD69, DNAAF6, ME3, OGFOD2, LRTM1, DSN1, ULK2, PLCD1, LOC100506368, NR1H3, LINC00161, ZNF573, SCAF1,
BCL9, APOM, COQ3, GRB2, VPS25, LINC02902, DENR, ZNG1E, TNR, SSR3, CAGE1, MANSC1, ICA1, SCNN1A, SRPRA, DENND5B, WWTR1-AS1, TGIF2, FSIP2, ZNF770, ZNF507, ZNF446, ATPSCKMT, TMEM63A, SNORA50C,
APTX, ANKRD13B, ZNF792, COQ8A, SCNN1G, PRR15, RMDN3, CBX8, NTS, RNF181, STAT3, ERG28, SAMTOR, CRACR2B, POLR2C, SLC26A4, KCTD9, TMOD3, ACAP2, CALCR, ARFIP2, CXCL8, CREB3L3, MPZL3, HOXC11
